Organism: Homo sapiens
Source: DGIdb

Targets (12):
- ACE (angiotensin I converting enzyme): inhibitor; ChEMBL, GuideToPharmacology, NCI, PharmGKB, TEND, TTD, TdgClinicalTrial
- AGTR1 (angiotensin II receptor type 1): PharmGKB
- CYP19A1 (cytochrome P450 family 19 subfamily A member 1): NCI
- DPP4 (dipeptidyl peptidase 4): NCI
- EHMT2 (euchromatic histone lysine methyltransferase 2): DTC
- GNRH1 (gonadotropin releasing hormone 1): NCI
- MMP12 (matrix metallopeptidase 12): DTC
- MYO9B (myosin IXB): NCI
- NOS2 (nitric oxide synthase 2): NCI
- PIK3CG (phosphatidylinositol-4,5-bisphosphate 3-kinase catalytic subunit gamma): NCI
- SERPINE1 (serpin family E member 1): NCI
- SST (somatostatin): NCI

Compound: CAPTOPRIL
